# mmu-miR-1b-5p

Organism: Mus musculus
Source: Enrichr library miRTarBase 2017
Set type: experimentally supported targets of a microRNA
Resource: http://mirtarbase.mbc.nctu.edu.tw/

Genes (106):
Acot11, Acvr2a, Ado, Akap7, Arl15, Atf2, Atp7a, B3gnt2, Bpifc, Bsn, C16ORF91, C8ORF48, Casp8, Ccdc138, Ccdc169, Ccna2, Ccpg1, Cd28, Cds2, Chek1, Chic1, Cisd2, Csnk1g3, Csrnp3, Cwf19l2,
Cysltr1, Dtna, Dzank1, E2f1, Ephb3, Fbxl14, Fbxo45, Foxk1, Frmd6, Gabpb1, Gabra2, Gfod1, H1f3, Haus2, Hoxd1, Htt, Iars2, Il15ra, Iws1, KIAA1143, Lhfpl3, Lin28b, Loxl3, Mavs, Mtf1,
Nacc2, Nras, Nxpe3, Oip5, Pdxk, Pgm2l1, Pik3ca, Pitpnb, Piwil2, Plag1, Plxna1, Pofut1, Prmt8, Prpf18, Psd3, Ptdss1, Rasa2, Rbbp9, Rbm41, Rbm47, Rgl1, Rps3, Rsbn1l, Rufy2, Sass6,
Satb2, Septin3, Slc16a10, Slc16a9, Slc25a46, Slc41a3, Snx27, Srgap3, Ss18l1, St6galnac1, Strbp, Stxbp6, Tas1r3, Tbc1d13, Tbc1d22b, Tdrd1, Tfcp2l1, Tigd5, Tlr4, Tmem161b, Tmem200a, Tnrc6b, TPTE2, Trhr, Ubac1,
Unc5b, Zbtb39, Zfp354a, Zfp462, ZNF446, ZNF669
